# GO0005885 arp2 3 protein complex

Organism: Mus musculus
Source: miEAA, miRWalk GO mature

microRNAs (9):
mmu-miR-124-3p, mmu-miR-19b-3p, mmu-miR-22-3p, mmu-mir-29a, mmu-miR-29a-3p, mmu-miR-29b-3p, mmu-miR-301b-3p, mmu-miR-883a-5p, mmu-miR-9-5p
